# developmental and epileptic encephalopathy 46

Organism: Mus musculus
Source: Rat Genome Database disease ontology annotations
Evidence codes: IAGP association of genotype and phenotype; ISO sequence orthology

A developmental and epileptic encephalopathy characterized by onset in the first months or years of life of intractable seizures, global developmental delay, failure to thrive, hypotonia, hyperreflexia, and variably impaired intellectual development that has material basis in heterozygous mutation in the GRIN2D gene on chromosome 19q13.

Genes annotated directly (1):
- Grin2d (glutamate receptor, ionotropic, NMDA2D (epsilon 4)): IAGP from MouseDO; ISO from OMIM; ISO from ClinVar PMID:25741868

Identifier: DOID:0080456
Synonyms: DEE46; early infantile epileptic encephalopathy 46; EIEE46; GRIN2D-RELATED CONDITION
Parent terms: is a early infantile epileptic encephalopathy; is a autosomal dominant disease; is a developmental and epileptic encephalopathy
